GO term: S-adenosyl-L-methionine binding
Species: Dictyostelium discoideum
Database: Gene Ontology annotations
Description: Binding to S-adenosyl-L-methionine.
Identifier: GO:1904047
Parent terms: is a cation binding; is a sulfur compound binding
Aspect: molecular function
Evidence codes: IEA electronic annotation; ISS sequence or structural similarity

Genes annotated directly (3):
- DDB_G0267822 (hypothetical protein): enables, IEA
- fsjA (rRNA -methyltransferase): enables, ISS
- prmt1 (protein arginine methyltransferase): enables, ISS
